N-acyltransferase activity (GO:0016410)
Homo sapiens, miEAA, GO Annotations indirect mature

microRNAs (112):
hsa-miR-6832-3p hsa-miR-4750-3p hsa-miR-665 hsa-miR-3190-5p hsa-miR-1827 hsa-miR-574-5p hsa-miR-4514 hsa-miR-5089-5p hsa-miR-4423-5p hsa-miR-30a-3p hsa-miR-216b-3p hsa-miR-3160-5p hsa-miR-548c-3p hsa-miR-3166 hsa-miR-6734-3p hsa-miR-622 hsa-miR-5692a hsa-miR-6086 hsa-miR-377-5p hsa-miR-6823-3p hsa-miR-1236-3p hsa-miR-1910-3p hsa-miR-6511a-5p hsa-miR-345-5p hsa-miR-186-3p
hsa-miR-3652 hsa-miR-492 hsa-miR-513c-5p hsa-miR-548m hsa-miR-6809-3p hsa-miR-1180-5p hsa-miR-30e-3p hsa-miR-4762-3p hsa-miR-8055 hsa-miR-6844 hsa-miR-335-5p hsa-miR-4430 hsa-miR-6787-3p hsa-miR-5007-5p hsa-miR-335-3p hsa-miR-7114-3p hsa-miR-6506-5p hsa-miR-1303 hsa-miR-4659a-3p hsa-miR-142-5p hsa-miR-6864-3p hsa-miR-147a hsa-miR-4659b-3p hsa-miR-4684-5p hsa-miR-6516-5p
hsa-miR-3675-3p hsa-miR-129-5p hsa-miR-1207-3p hsa-miR-4282 hsa-miR-6885-3p hsa-miR-3926 hsa-miR-6840-3p hsa-miR-3612 hsa-miR-6794-3p hsa-miR-603 hsa-miR-6515-3p hsa-miR-6833-3p hsa-miR-8485 hsa-miR-8083 hsa-miR-663b hsa-miR-512-5p hsa-miR-4797-5p hsa-miR-186-5p hsa-miR-4661-5p hsa-miR-3664-5p hsa-miR-4768-5p hsa-miR-6867-5p hsa-miR-3133 hsa-miR-150-5p hsa-miR-30d-3p
hsa-miR-6804-3p hsa-miR-4256 hsa-miR-539-5p hsa-miR-611 hsa-miR-650 hsa-miR-619-5p hsa-miR-367-5p hsa-miR-1304-3p hsa-miR-4692 hsa-miR-4311 hsa-miR-1305 hsa-miR-32-3p hsa-miR-744-3p hsa-miR-500a-3p hsa-miR-1267 hsa-miR-6800-3p hsa-miR-4662a-5p hsa-miR-340-5p hsa-miR-514b-5p hsa-miR-5590-3p hsa-miR-3131 hsa-miR-455-3p hsa-miR-4524a-3p hsa-miR-548s hsa-miR-580-3p
hsa-miR-4753-3p hsa-miR-223-5p hsa-miR-4695-5p hsa-miR-5010-3p hsa-miR-6818-5p hsa-miR-6501-5p hsa-miR-128-3p hsa-miR-4257 hsa-miR-3672 hsa-miR-4639-3p hsa-miR-3667-3p hsa-miR-2467-3p
